# pancreatic adenocarcinoma

Organism: Homo sapiens
Source: Rat Genome Database disease ontology annotations
Evidence codes: HEP high-throughput expression pattern; IAGP association of genotype and phenotype; IDA direct assay; IEP expression pattern; IMP mutant phenotype

A pancreatic carcinoma that derives from epithelial cells of glandular origin.

Genes annotated directly (48):
- CP (ceruloplasmin): IAGP from ClinVar; IAGP from ClinVar PMID:25741868
- AP5Z1 (adaptor related protein complex 5 subunit zeta 1): IAGP from ClinVar PMID:25741868
- RALBP1 (ralA binding protein 1): treatment, IMP PMID:22509328
- BBS9 (Bardet-Biedl syndrome 9): IAGP from ClinVar PMID:16199547
- CDK4 (cyclin dependent kinase 4): treatment, IDA PMID:22509328
- MAPK8 (mitogen-activated protein kinase 8): IAGP from ClinVar | exacerbates, IEP PMID:24395444
- NFKB1 (nuclear factor kappa B subunit 1): IAGP from ClinVar PMID:28492532 | severity, IEP PMID:27919956
- BIRC3 (baculoviral IAP repeat containing 3): disease progression, HEP PMID:31964418
- DARS2 (aspartyl-tRNA synthetase 2, mitochondrial): IAGP from ClinVar PMID:25741868
- GSTT1 (glutathione S-transferase theta 1): IAGP PMID:11854392
- TP53 (tumor protein p53): IAGP from ClinVar PMID:11793474
- AKT3 (AKT serine/threonine kinase 3): severity, IEP PMID:27919956
- MKS1 (MKS transition zone complex subunit 1): IAGP from ClinVar PMID:28492532
- CPS1 (carbamoyl-phosphate synthase 1): IAGP from ClinVar PMID:22173106
- MAP2K1 (mitogen-activated protein kinase kinase 1): severity, IEP PMID:19513748 | treatment, IMP PMID:28849200
- SMAD7 (SMAD family member 7): severity, IMP PMID:10498890
- SERPINA7 (serpin family A member 7): IAGP from ClinVar PMID:25741868
- CDK6 (cyclin dependent kinase 6): treatment, IDA PMID:25050737
- JAK1 (Janus kinase 1): treatment, IDA PMID:29328487
- COL4A1 (collagen type IV alpha 1 chain): IAGP from ClinVar PMID:25741868
- APTX (aprataxin): IAGP from ClinVar PMID:28492532
- ADGRB1 (adhesion G protein-coupled receptor B1): IEP PMID:11875720
- POT1 (protection of telomeres 1): IAGP from ClinVar; IAGP from ClinVar PMID:28492532
- CDKN2A (cyclin dependent kinase inhibitor 2A): IAGP from ClinVar PMID:12454511; IAGP PMID:16397522
- MAPK10 (mitogen-activated protein kinase 10): severity, IAGP
- WAC (WW domain containing adaptor with coiled-coil): IAGP from ClinVar; IAGP from ClinVar PMID:25741868
- E2F1 (E2F transcription factor 1): treatment, IDA PMID:28797284
- SDHB (succinate dehydrogenase complex iron sulfur subunit B): IAGP from ClinVar PMID:16317055
- MAPK9 (mitogen-activated protein kinase 9): IDA PMID:22517435
- CCND1 (cyclin D1): severity, IEP PMID:25053516
- VEGFC (vascular endothelial growth factor C): exacerbates, IEP PMID:22082308
- BIRC5 (baculoviral IAP repeat containing 5): exacerbates, HEP PMID:31964418
- HRG (histidine rich glycoprotein): disease progression, IEP PMID:21713765
- BIRC2 (baculoviral IAP repeat containing 2): exacerbates, HEP PMID:31964418
- VWF (von Willebrand factor): IAGP from ClinVar PMID:11057846; IAGP from ClinVar PMID:17190853
- PLAT (plasminogen activator, tissue type): IEP PMID:16733850
- STAT1 (signal transducer and activator of transcription 1): IAGP from ClinVar | ameliorates, HEP PMID:24658320
- CARD14 (caspase recruitment domain family member 14): IAGP from ClinVar PMID:25741868
- ABCG8 (ATP binding cassette subfamily G member 8): IAGP from ClinVar PMID:29066094
- PALLD (palladin, cytoskeletal associated protein): IAGP from ClinVar; IAGP from ClinVar PMID:17576681; IAGP from ClinVar PMID:19336541; 2 more
- CXCR4 (C-X-C motif chemokine receptor 4): IDA PMID:21448932
- BIRC7 (baculoviral IAP repeat containing 7): exacerbates, HEP PMID:31964418
- MGAT1 (alpha-1,3-mannosyl-glycoprotein 2-beta-N-acetylglucosaminyltransferase): IAGP from ClinVar PMID:25741868
- RAC1 (Rac family small GTPase 1): treatment, IMP PMID:21037555
- RALB (RAS like proto-oncogene B): treatment, IMP PMID:17174914
- MAPK1 (mitogen-activated protein kinase 1): severity, IEP PMID:27919956
- RAF1 (Raf-1 proto-oncogene, serine/threonine kinase): treatment, IMP PMID:15014358
- SLC19A2 (solute carrier family 19 member 2): IAGP from ClinVar PMID:25741868

Genes annotated directly: IAGP from ClinVar (916):
MAP2K6 ANKS1A MAPK15 SLC34A2 CCT7 PCSK4 ABLIM1 NFKBIZ ALDH4A1 PARP12 ABCC2 MTERF3 DUSP7 FAF1 FAM91A1 CD86 CNOT2 LAMA1 NOL6 LMBR1 ETV1 CTHRC1 PEAR1 ME2 RASEF
MBTPS1 PCGF5 CA13 ARRDC1 NSD1 HK2 HYDIN ITGB1 CCNG2 LTBP2 DGKQ SEC13 ANKLE2 ACOT8 INTS8 NCKAP1 C5orf22 LYPLA2 ILF3 PRDX3 RRAGB WWC1 GBF1 DOCK4 GSTP1
SLIRP-OT1 PHKB NDUFB8 ATP11A TMEM67 GIPC2 ITGB2 ZNF766 ATF2 MPHOSPH6 HDIP1 PSMB5 ZNF101 YJU2B TUBE1 TDG CFAP100 OTUD7A OSGIN2 GFAP PLSCR4 SPNS1 MMUT AKT2 ZNF578
PHYKPL HSD17B12 KLHL13 GRIPAP1 TOPORS TARS1 TSG101 TBC1D23 SLC25A12 CNBP PRMT5 FAT4 DNAJC9 FBXO7 NELL2 EIF2B5 ALDH3A2 GALNT13 MAP3K19 ETNK2 NEDD4 CNOT1 TBP MFHAS1 PCDH9
DENND4A ALDH16A1 FAM120B PECR ACSM1 GYS1 PLA2G15 IQCB1 CPLANE1 TNIK TKT INTU DYNC2H1 POLR1F OSTM1 RNFT1 RBMX2 SYNE1 GPR137 TBC1D5 CYTH2 BCR RBM25 WDR48 SAMM50
ZFR TMCO1 GRHL2 TRPC4AP RAB3GAP1 EXOC7 BAIAP3 NTN4 TSPAN4 ATP5F1A PRKD2 CLK2 ABCC3 IRAK4 OPA1 SLC45A4 FCRL5 MYLK KCNC4 HOOK2 SPART BBS10 PREB RAD51AP1 NOC2L
MCM6 PDE4DIP SNRPE ITPR1 FBLN7 CHD6 RABGGTB NTMT1 UBAP2L TRAPPC1 P3H4 IRAG2 TRUB1 ADGRA3 COQ8A CHAF1B RNASET2 PLXDC1 MTOR KLHL28 FOCAD ZMAT3 NCOR1 EXOC3L1 PIP5K1C
APOC1 PTPRG NOS1 TENT2 TM9SF2 IGF1R KAT2B NDEL1 ABCA3 POGLUT2 FUBP3 KDM4C CHRNG NEIL3 ACHE SAMHD1 MYO5C MEMO1 SELENOK ENY2 DCST1 ABHD16A CIRBP NSMCE4A KDM1B
MED12 EXOSC2 ATP2C1 TXLNA CLMP TCAIM PTPN23 UBASH3A ERC1 CRIM1 UBA7 ADAM8 MAP9 C1QTNF7 MFSD11 PAIP1 SFXN4 ATP5MC3 ARAP3 ARHGEF18 HIP1R MVB12B WAPL RNF4 MGA
EFNA5 AMFR SETDB1 FERMT1 COL5A3 MTDH TRPV4 EEF1A2 MSLN BLNK NECTIN2 RPS11 RECK PHF20 RAP1GAP2 FBLIM1 DHX15 SYNE2 SRP68 TFEC ABCG2 CARF MDN1 RAB3GAP2 PROS1
CDK5RAP3 USP12 NUMB CCDC134 SLC1A1 MRPS23 AKR1E2 TRMT2A PIM3 ARID1A DPY19L2 RABGAP1L HERC2 GARRE1 MYBBP1A PROX1 ANAPC4 AMD1 BSG CAPNS1 ACAP2 EPAS1 AWAT1 FAM3A ALPP
STXBP4 ITPK1 MSI2 TGFBR2 NBEA ITCH NIPAL2 BRIP1 UFC1 CCT3 VPS13C CDH24 ADGRF1 DHFR CDHR2 DGKA ABHD5 NDUFV1 GCFC2 GOLGA1 PRKDC MERTK SKA3 MPP2 ANXA1
OGA SLC22A3 AP3S1 OTX1 RBM41 SLC12A4 ATE1 CPNE8 ZNF547 PTCH2 UBXN4 JAG1 VPS11 NDUFA10 INTS3 OXR1 PLS1 CCT8 DNAJC13 ATP11C PDCD2L SLC38A10 PFKM CCNE1 CUX1
LPP SF1 TNFRSF10A TIAL1 STPG2 BRPF3 LAPTM4B LATS1 PTPRF DHRS12 DDR1 MAP3K7 USP14 GTF3C1 VEPH1 IL23R AHCY CARMIL1 PDIA6 DOK5 LRP3 ZCCHC14 SHBG SYNRG TMEM63B
ZNF770 NUP43 ARHGAP17 UEVLD NEURL3 THG1L MTCH2 SPSB1 SMC2 CLN5 DGKZ TFIP11 MLST8 DNAH17 PLOD1 PHLPP1 USP48 PRDM10 DCUN1D4 NAGA ARHGAP12 CCDC12 HECTD1 HEATR1 GLT1D1
CALR CPT1C MORF4L1 USP4 RABGAP1 ZNF480 DYTN DTX3L STAM NCOR2 ACBD3 STING1 PPP3CA TMTC3 DNAJC21 MRPL48 RBM15 TMED10 MTMR3 GLP2R CRTC2 TBC1D9 PEX7 RNF213 RCBTB1
RGS12 PRRC1 GSDMB CHD4 CA9 ZNF366 ANKZF1 BIRC6 SKI C19orf44 NCKAP5 MTX2 VKORC1 RAB7A CD276 TPM2 NDUFAF3 HMGCR SLC9A5 PRSS16 ZNF607 SNTB2 CHPF2 SLC44A4 PRKN
AHI1 AMOTL2 ALAS2 PRR11 CCDC112 SMC5 MGRN1 LIPK CD2AP RC3H2 BLTP3A GSTA4 SMARCD1 FN1 SIN3A TRIP11 PIK3R5 RNF39 FAT1 METTL14 WIPI2 ALPK2 ATP6V1C2 PIP4K2C ENTPD2
PREX1 ITGB4 IFIH1 CDC25B TRAFD1 SGK1 IST1 VPS13A CIB1 NCKIPSD IL1RAPL2 EBAG9 GDA ARHGEF10 ATP6V0A1 PLXNC1 THOC2 TEAD4 BTBD9 PEX1 ZCCHC7 NFATC1 CACNA1D RMND5A SP100
BMAL1 DOCK8 HSPA13 CGN NDE1 HNRNPAB PRKAB2 PGAP3 NBPF3 CACNA1I DYNC1H1 DHX8 MAST2 PPP4C MFN1 NHLRC3 GBP2 TTPAL ITPRID2 ALOX15B PIK3CA ADAMTS12 BBS2 IRF1 ERBIN
SSR3 MYO9A NCKAP5L IFT46 GPATCH1 BCKDHB MEGF8 LACC1 ACADSB INO80 OBSCN ZNF138 PSMD1 SLC12A2 SERPINB2 IQGAP1 TRANK1 CDC42BPG CCAR1 SDAD1 ATP6V1G1 MCOLN2 SLC6A11 SCFD1 PTK2
SP140L DCP2 SLC24A3 CDIPT DPY19L1 DDOST CABIN1 AXL ZFC3H1 CASP2 ERI3 SFT2D2 RRP1 FREM2 AGAP1 AFAP1L2 DSP MTUS1 FLT1 SCAMP3 PXDN INTS2 UBA2 SVEP1 EMC2
TIMM22 ANXA2 ASPH AKAP6 WDR77 DNAJC10 TNPO1 OTUD4 PITPNA NFAM1 AC138649.1 PIK3C2B ABCF1 INTS1 FBXO22 ANKRD28 WDSUB1 PTEN ATP13A3 CDC14A HSPH1 KTN1 PLD2 INTS10 NAV3
PWP1 SHMT2 SYTL3 DUS1L CARS2 DNAJA2 PSMD5 RANBP2 TPP2 RASGRP1 SIK1 EIF3I PARD6A HAUS6 MYO1E ATP9B NUDT14 CD55 ESYT1 OSBP MAN1A2 LRRC27 FCGR3B CNKSR3 GINS3
SLCO2B1 USP40 GREB1 JTB PRX AGL YTHDC1 TONSL PLXDC2 NAA35 CSNK1G3 SUGT1 SLC9A6 SSRP1 GAS2 PLEKHA7 CEP192 PPP4R3A LRRK1 MKI67 PMEL IPO11 PLCB3 BTN2A1 OVGP1
MYEF2 PIGG CEP152 DCAF1 DGKD HSPG2 SDF4 KHDC4 GAD1 ETAA1 ANAPC5 GCKR IL6ST GAB1 EFHC1 CD59 FGD5 SLC7A2 GPC4 STX4 UBFD1 GSTO1 COL16A1 DDX60L IFT57
VPS33B DDX50 KBTBD3 TIMELESS COL5A1 MYO18A ANKDD1A PLTP KDM2B GLB1 LRRK2 WDR43 ARHGAP21 ZFAT DMXL2 MAP3K12 TET1 PHKA2 SRRT UBR5 ZNF780A DDX52 CRIP1 NADSYN1 GXYLT1
FHOD3 RHBDD1 DEK CD7 ARHGEF12 PNPT1 ORC5 SMG5 EIF2AK2 PRR12 ERO1A CNNM4 TNFRSF11A KIF11 SNX6 CD160 FNDC3A SLC26A6 RNF43 LRP8 HTT ETS1 NLE1 MECR CDAN1
AKAP8L CD96 MAML2 QTGAL SOAT1 DHX40 KIZ C3AR1 ITGA2B ARIH2 TJP1 SDCBP INTS5 FAM13B USP53 HAO2 SHOC1 ICE2 SLC6A6 CHD9 NDC1 GTF3C3 KANSL1L ATP10D KMT2E
PLXNA3 SLC25A25 KALRN ANTXR1 TPGS2 EZH1 HDAC6 DND1 PDHX MYOF NCOA2 NRBP1 RUVBL1 LAMB1 NPAT TRIP12 SEMA4B PIP5K1B LAMA2 COPA MARCHF5 ENTPD4 ABCB5 NEO1 PGLS
IFT172 SEC24C EPG5 TRABD2A FERMT2 ESYT3 ACLY CHEK2 PDE8A SYT13 CCDC126 ATPSCKMT TOP2A OAT REXO1 L3HYPDH RTN4 ERCC2 VARS2 ATAD2 LYPLAL1 TRIM3 GPS2 PIGU VPS13D
MYLK4 ARID4B MYO6 EIF4G1 ERCC4 RRAGD NRP2 APBB2 FAHD2A TRIM24 PIK3R1 ZNF446 RBM19 TPRA1 FOXJ3 ZNF730 ANKRD52 TLL2 DYNC2I2 NPNT DCHS2 MARK4 TRAF3 CDC73 ARHGAP27
KLF10 DOP1A PCTP PCNX1 PPM1G CDK14 ALDH18A1 DEPDC1 PITRM1 IARS1 ZNF326 LMO7 FBXL2 MEAK7 RAP1GAP USP9X BCLAF1 KSR1 MRS2 CYLD NCOA1 DMXL1 INPPL1 KIF1B ALS2
SOCS6 POMGNT1 NUP160 UBASH3B TRIP6 PCOLCE2 CECR2 SH3RF1 TPM1 NRDC TWSG1 KCTD9 ZBTB35 AK3 RANBP9 CLEC16A CSDE1 CEP41 TSLIG2 ABI3 ELK4 MAGI1 EDIL3 UXS1 FASTKD1
PCNX4 L3MBTL1 PGM2L1 MACF1 NEK7 TMEM39A SLC2A11 VARS1 TRAPPC14 SLC25A13 RND1 MCM7 SLC39A14 CCDC66 HIRIP3 TPP1 ABL2 NSD3 CRK COL5A2 FAM135A C8G DLG1 PNPLA6 SH3GL1
TLK1 TCF4 CLCN2 MSL1 ARPP19 DIAPH2 FYCO1 HEG1 CNTLN CHD8 LRIG3 DENND1A IK TAOK2 CSNK2A1 KLHDC4 SAP130 NCOA3 UBE2D1 HADHB FLII ASAP1 TJAP1 ZCRB1 NRAS
EWSR1 ACAT1 CREB3L4 USH2A ODF2 ZNF644 EIF4G2 LMBRD2 YME1L1 RNF111 EPB41L2 CASP7 KIF5B PIBF1 ERN1 PPEF1

Further genes annotated to more specific terms (31):
AGR2 AKR7A2 APC BRAF BRCA1 CFHR3 FOXM1 FUBP1 GLIPR2 GOT1 HSPA8 IKBKB KRAS MIR155 MIR494 PGF PIK3CG PIK3R2 PLD1 PTPRB PTPRM RALA S100A8 SMAD2 SRC
TGFB1 TGFB2 TGFB3 TGFBR1 VEGFD VNN1

Identifier: DOID:4074
Synonyms: adenocarcinoma of the pancreas; pancreas adenocarcinoma
Parent terms: is a adenocarcinoma; is a pancreatic carcinoma
Child terms with annotated genes: pancreatic ductal adenocarcinoma (36); pancreatic acinar cell adenocarcinoma (2)
